SNU520
Homo sapiens, Harmonizome dataset CCLE Cell Line Gene Expression Profiles

cell line derived from stomach (Cancer Cell Line Encyclopedia)

Set type: cell line
Association: gene-cell line associations by differential expression of gene across cell lines
Measurement: gene expression by microarray

High expression (721):
SULT1C2, CYP2C18, C8G, FAIM2, S100A5, CYP2W1, LOC93432, NOS3, CYP2C9, PDIA2, ANKMY2, TREH, CASC2, XCR1, TM9SF3, TMEM168, LOC100506405, DEGS2, TEKT5, KCNH8, NPC1L1, MUC6, CLRN3, SPATA18, DBR1,
EPHB4, ADCK5, RSPH1, SLC12A9, PIK3R2, GPR35, IZUMO1, TLE5, MTA2, AGR3, TSPAN3, KLLN, SACK1E, ZNF777, XPNPEP1, SEMA3G, ESRRA, CYP51A1, PFKFB2, ZMYND11, TMEM248, EXD3, SCP2, INTS1, TMEM120A,
SLC34A1, ERLN, IYD, TTLL6, FGF21, DNAH6, LOC389332, MAP3K20-AS1, RNF148, C3P1, PLEKHS1, BBS9, TRIM15, SH3BGRL2, CALML4, LRIG1, ZNF77, COBL, PLA2G10, ZNF511, TRIM40, FOXH1, PPP1R1B, ARHGDIG, TYMSOS,
TCAIM, PANK1, TSPAN8, FUT9, DZIP1L, ZNF561, KLHL25, PEX11A, GMDS, PREP, SMIM24, FBXL15, PPP1R16A, USP3, CYP4F2, MDH2, SEC16B, CTNNA3, CYP17A1, SLC4A4, A4GNT, TFF2, ZNF57, AGFG2, CLDN15,
CFAP92, CYSTM1, COPG1, FAM135A, ZNF440, AGR2, STX19, CES3, KCNRG, SPINK5, ZNF79, MPND, AQP5, RPS27L, RHBDL1, SLC19A3, MUC2, FRK, STN1, DGAT1, CCDC126, TMC7, BTNL8, NCLN, ACSL1,
CRYL1, ALAS1, PTGER2, CASK, CYB5D1, SLC9A2, IQCE, TRIQK, MISO1, KDF1, SLC13A2, TESC, TMED3, NUDT12, TMED4, LOC730102, SYT8, ALDH18A1, AEN, NR1I2, PIWIL2, MUC17, SPNS2, TLN2, PLCB1,
VILL, EPHB3, C1orf210, TRIP6, MYO1A, SLC37A1, FUT1, FAABTP, JADE2, TLCD3A, FBXO22, LENG9, MON1A, ATP1B3, FAM8A1, COXFA4, AKR7A3, CCDC32, FDXR, CNNM2, BZW2, ACADS, PRPF18, CCDC57, ZC2HC1C,
DHRS4-AS1, LFNG, WSCD2, GPD1, F5, LOC100287896, AADAC, CPNE9, ASL, FAM221A, BUD23, ZNF816, LOC284837, GGNBP2, USF3, RASAL1, SUCLG2, PBLD, TTC38, RNF103, KIF9, AVL9, FBP2, C9orf152, ZFPM1,
HHLA2, TRIM24, ZNF789, CCDC88B, SLC22A23, TKFC, CLDN2, SLC1A1, PPIP5K1, IHH, ZNF485, ABHD17C, ZDHHC1, CATSPERZ, AHCYL2, UBB, FOXP4, SLC43A1, PAFAH2, DKK4, GOLM2, PRKX, CDNF, TOMM70, ANKS4B,
TNFRSF10D, SLC38A11, SLC43A2, MARCHF5, SPIRE2, GP2, GUSB, ABHD2, LPCAT3, BAAT, SLC1A2, AQP1, PHF7, IFT172, C4orf33, UBXN10, RPS19, CAPZA3, KLF13, SUOX, CATSPERB, ANG, GFUS, MAGI1, TM4SF5,
ZMIZ2, ALG1, KIR2DL1, RBM47, CA2, DCLRE1A, ANKRD22, PLAAT2, SLC6A19, ETFA, NFXL1, PHETA1, REG4, IQGAP3, HSD17B2, ZNF277, LPAR2, SNX13, NR1H3, POF1B, GALK2, CYP2C19, LMBRD1, RNPEPL1, PCDHB13,
HID1, HUS1, GFPT1, GSDMB, CCR6, POU2AF2, FUCA2, TMF1, PLIN4, IARS2, SGK2, ZC3H12B, TSPAN15, CCDC51, OTC, LAMP1, ANO7, COG5, CDR2L, ADCK2, TCTN3, PCDHB14, GOLT1A, RPN1, TMEM62,
PEX26, FOXA3, CYP2S1, DTWD2, FCGRT, SLC6A20, KRTCAP3, POU2AF3, MOB3B, PPP2R5D, KIF26A, LRRC31, KCNQ1, KCNK10, FRAT2, OLFM2, CASZ1, LYZ, RNASE4, PPP1R14D, CAPN5, TMEM51-AS1, TNFRSF10C, AXDND1, PCDH15,
ACOT11, LDHD, PCDHB12, ARL15, FN3K, SLC67A2, CLDN18, VPS53, CNOT4, TPPP, SLC39A5, LGR6, ZNF33B, ACSS2, EFNB1, SIK2, ELAPOR1, ANPEP, GATA4, CYP4F12, RASIP1, AGAP11, OPLAH, PIK3C2G, TMEM102,
TMC5, TRPC7, TRDMT1, PHF14, MVD, FUT2, PDIA3, UBA5, SHQ1, DNAJC1, PTPRG, RAB40C, RASSF3, ANXA13, RAVER2, REPIN1, RAB40B, TNFRSF11A, QNG1, TMEM53, GABRA4, ACAA2, COLCA1, GPRIN3, TSEN2,
MICALL2, SLC3A1, TBL2, ABLIM1, SLC44A4, CAPN8, VTI1A, SLC35D2, CHDH, DHFR2, TSPAN13, CBLC, LNP1, NIPA1, C2orf72, SAMD5, PCDHB11, CDC42EP1, INO80C, LINC00543, ZNF3, SLC35A5, EFL1, TBC1D12, EDAR,
GCNT1, SLC60A1, SLC45A3, ZBTB7B, NEB, DDB2, SLK, GLTPD2, ALG13, SLC25A40, ALAD, PLS1, CCNY, ADAP1, IQGAP2, LOC113230, RAB1A, REG3A, EOGT, GABRB1, BRAF, SMURF1, PDIA4, CYP7A1, LONP2,
ANKRD40CL, PCDHGB7, DAO, RTN4RL2, FCGBP, ESPN, SIM2, SPIDR, ZBED10P, TACC2, NAPRT, USP8, HOXA11-AS, ZZEF1, MUC1, CREB3L3, CDHR5, CMBL, FAM53B, BCL2L14, SDHAF3, FBXL17, ADGRE5, ARMC10, LOC100506125,
PNPLA4, ERN2, UGT2A3, FIS1, YBEY, PGC, CHADL, COQ8A, SPATA6, HR, RFX2, STARD10, LGALSL, ACSM3, ANKS6, SPG21, ANKRD16, BTD, EEPD1, ETHE1, TRIM26, SRF, CAPN12, ZNF497, FCSK,
ZNF668, HSD17B12, CCDC61, TYW1, ADIRF, SELENBP1, VAV2, P4HTM, DENND4C, LINC02905, CPT1A, CLN6, ZMYND12, LLGL2, PIK3R3, TERB2, ATP7B, FAM174C, HOXA-AS3, FCAMR, ELMOD2, SPINK1, ZNF282, EFCAB14, PPP6R2,
DNAJC17, CRLS1, CCDC198, TES, TRAF7, MECOM, NR0B2, SAMD13, FGFBP3, ZNF664, ERI2, MROH2A, CLIP2, NIPSNAP2, SLC35E4, PSMD1, FBXO24, RPP38, GCNT4, TSLIG3C, TRIM35, LNX2, MOGAT3, CCDC196, UNC5CL,
BCL2L15, ASCC1, ETFDH, RETSAT, CALM1, GABRP, ERG28, CDHR2, SLC60A2, SRC, RRM2B, L2HGDH, ZNF398, UGT1A6, SSTR1, COPG2, MCF2L, CLCN3, TMEM59, CTSE, FHL2, ZNF672, PDZD8, MGST3, VPS13A,
PRSS8, JAK2, ZNF587B, CHUK, ZNF695, IL1RN, SFXN4, DPH6, SND1, IDI1, MERTK, PLCB3, LRRC19, RTN4RL1, MUC3A, ATP5IF1, AP5Z1, PRAP1, BAD, TMEM60, ZNF333, S100A14, MTMR10, ACSL5, NUB1,
UFSP1, MCU, SLC28A2, LOC100505782, SPPL2B, PHYH, HSD17B11, PTER, LARP1B, RIBC1, WDR88, DQX1, GJB1, FZD5, MIPEP, AFG2B, ZNF564, OR2F1, AP4M1, CD99P1, HINT3, ATP11A, GEMIN8, WDR45B, LOC100507487,
TINAG, PGAP2, WDR5B, FAM3D, RINT1, C2CD4A, DDC, LARS2, RPL5, CT83, SERP1, SLC4A2, EBAG9, KCNE3, KLF3, SPNS3, SMIM2-AS1, PPIB, ODAD1, FUCA1, TNNI3, MMP15, CHMP4C, THOC7, TARS3,
HDAC1, SYBU, MLYCD, NR1I3, SLC40A1, ABR, NEIL2, DPYSL2, ALDH3A1, RSBN1L, MANSC1, ZMAT3, FUNDC1, PMM2, USP43, TNFRSF10A-DT, HMGCS2, ETNK1, AP3M1, JMJD7, APPL2, IL17A, HNF4G, ZNF600, EMX1,
PNKP, RNF128, CLDN3, SEC23B, PPP1R9A, SCRN3, HSD11B2, GMPPA, SMAD5-AS1, ZNF408, PCSK9, MYO15B, FYRD1, CEP72, UBA3, EPHB2, GCOM1, ROCK2, ADD3, ZBTB17, NOSTRIN, FUT6, TGFB3, BAIAP2L2, HYAL1,
SUMF2, LRRC72, GJC2, LAMTOR3, MSRB2, IQGAP1, ST7-AS2, ZNHIT1, SERAC1, TONSL, DNAAF3, PTPRE, SFMBT1, ABCD3, MYNN, NCOA4, ZBTB11, SLC35A3, ASTN2, EIF2AK1, ST6GALNAC1, TEX12, DYRK1B, SMAGP, PGF,
RHOBTB1, CMPK1, THNSL1, LCE2B, CD70, BUD31, SEC24C, GSAP, GET4, ZNF746, ZNF770, IMP3, XTBD1, ANAPC13, ARFIP1, WASL, WHAMM, CRB3, LCOR, TTC17, TMEM68

Low expression (538):
PURA, COMMD1, TPP1, GRIP2, XPR1, ABI2, CHD6, TRIM48, NUCB2, TXNRD2, PTPMT1, LIPA, INPPL1, SELE, BLMH, CACNA2D1, NCOA3, TCTN1, LY6G6C, GLUL, GPSM1, TRMT9B, KCTD3, TAT, FGD5,
LRRC75B, DEGS1, ISOC1, MOSPD1, PPP1R3D, CCL19, BTN2A1, SNX25, RECQL, USP12, CA1, PCED1A, PCYOX1L, MYL6B, DGKH, SNAPIN, DPEP3, ERC1, VEGFB, DGCR5, DDI1, CFL2, UBE2Q2, PKD2, PNOC,
LOC100506207, SNX30, RIPOR1, TMEM131L, HSF2BP, MOB1B, GHRLOS, TMEM9, KIF3C, IL36RN, FBXO38, CHIC1, PRKD3, LINC00330, SYNDIG1, TTC14, ZFTA, TRAV12-2, SLC25A29, FZD4, TACC1, PSMA8, SLC9A3-OT1, FLT3LG, RUFY3,
MEA1, CBX6, COL15A1, OXCT1, CLSTN2, BLVRA, C12orf56, DNAI1, KCNIP4, NEIL1, HPSE2, TMEM192, ABRACL, RBM27, PRCP, KCTD17, HDAC11, RPL13P5, CHST14, ZHX2, AURKC, ATP2B4, CCKBR, EFNB3, UPK3B,
FAM234B, IFT70B, UBA2, SALL4, APH1B, ZNF134, MSH3, STARD9, LMAN2L, SLC10A1, CCNYL2, ZKSCAN4, ANKDD1A, BCL2A1, TRPM8, NDST3, FAH, ECI2, KLC4, GLRX, KPNB1, WWC3, MALT1, TRAK2, QKI,
FNBP1, FLVCR2, NENF, DNAJC27-AS1, PTH1R, IMPDH1, PPFIA2, SSMEM1, NOD1, PGBD4, TMEM94, JAK3, CERK, GDF11, DNMT3B, SGPP1, NFKBID, ZNF268, CDX1, BTN3A1, BBS10, WASF1, SYT2, ZNF350, RASGRP3,
SLC41A1, PHYHD1, LOC100507351, EPM2AIP1, PACSIN1, RELN, ETV3, LILRB3, BID, A4GALT, PDE7B, IGLL3P, USP11, C17orf67, PSEN2, TCN2, SETD6, ECHDC1, CBX5, OR51B2, APLP1, COL6A6, ADAM2, MYLK4, HMGN3,
APOBEC3A, MEGF8, ACOT12, CNFN, IFI27L2, OR10H3, MAP1A, GABBR1, LOC100505685, CHST12, SPINDOC, ASAP3, ZNF827, SVIL, KRT86, HEXA, HLTF, COQ5, MORN1, FIGN, AFF2, MAPDA, ST6GALNAC6, ARHGEF17, PP12719,
CILP, FHL3, CMTM7, TMCO1, KLHL3, LOC51145, GRIN2B, FAM124B, LOC100505841, RBMS1, RCAN2, ZNF253, FER1L6-AS1, BCKDK, KCNB1, NCCRP1, GPR62, OGFRL1, IVD, TRIM45, S100A12, SMYD1, VAT1L, ZNF721, ARL4D,
AIP, LMAN1L, NR3C1, LOC100506457, SSBP2, LOC100130264, SLC4A7, FAM178B, LOC648987, LOC100506504, PRDM7, HESX1, MT1X, SH3BP5, RAB8B, NLRP5, ARMCX3, ACTN1, CIRBP-AS1, ZNF830, RTL8A, CPLANE1, ORAI1, SCN8A, AIF1,
HBE1, TREML1, BMPR2, INTS6L, APPL1, CLIC4, GNPDA2, AAK1, GAMT, DEFB118, CCDC106, SP7, PPP3CC, ELOVL5, TRIM44, KATNAL1, RBM8A, DDX27, PITPNM2, ZFP69, NPFFR1, PRPF40B, COL9A1, KTN1, TNFSF18,
MAP3K12, STAC2, LITAF, LOC100506844, MT2A, ZNF781, NAB2, POGLUT3, DIO3, LGALS8-AS1, RNASE2, ACTL7B, BANK1, A2ML1, KLHL5, GNB5, TGFBR1, CPZ, PACS1, SORBS3, ARHGEF25, LOC286149, DLGAP3, ARRDC1-AS1, KHDC1,
TBX15, GGH, SGO2, NAT14, CLEC4GP1, IFT70A, CNTN1, LOC100507277, LOC441025, CSF1R, SEPTIN11, SYN1, MYOZ1, PDZD7, MAP3K3, TECTA, TXNDC2, TRAJ28, ABHD4, SEPTIN3, LOC100505835, RARG, DMRT3, HS3ST4, NNT,
PLEKHO2, SEC14L3, B3GNT4, ZDHHC2, B4GALNT2, NICOL1, DUSP14, ANKRD34A, RHOBTB2, PCCA, PLEKHA2, COL14A1, SMAD7, HTR1F, COL21A1, STEAP4, B4GALT1, MYO16, PDS5B, CROCCP3, KCNH1, ACRV1, MXD3, MYO18B, LOC100129935,
ZDHHC14, SLC30A10, HABP2, ERVV-1, ENAH, ZNF281, MSANTD4, CACNB1, PPM1M, ORAI2, NLGN2, PRR3, FNDC4, REEP2, LCMT2, STAC, TMSB4Y, C11orf68, TDRG1, LTN1, IL3RA, ASMTL-AS1, RXFP2, LYSMD2, RAB29,
GFRA1, TMC2, XKRX, OLFML3, USP14, CEP68, PJA1, CERCAM, TMEM150A, CCDC28B, NES, ZBTB4, DELEC1, DBN1, LINC00589, ASPDH, ST3GAL4, LOC100507006, ATP1B2, ZNF579, NEU1, XGY2, FAM131B, KRABD3, FAM216A,
ADH1A, STBD1, CCDC170, SCRN1, DSTYK, EMC4, EIF2AK2, RNASE11, PARP6, S100PBP, CBR3-AS1, RHEBL1, TPSAB1, TUBA1A, MROH2B, DZANK1, SRRM4, PRAF2, CHRNB1, RBMS2, INSM2, MB21D2, ANGPTL4, PANX1, TMEM243,
SLC36A4, TGFB1, RRAS2, TCEA2, LINC01618, IFNLR1, PDE1C, UGCG, ADGRF1, OPTC, CYP2U1, BPIFB2, RAB24, SEPTIN12, FXYD5, GSTO1, KRT4, UTRN, RCBTB2, PABPC1L, MLH1, ADA, TRPV1, L1CAM, GRM6,
CCDC8, ADAMTS15, IQSEC3, RGS2, C1RL-AS1, PAIP2, LOC100134368, IFIT2, LCN10, LOC100506368, UHMK1, GPSM3, MEN1, TCFL5, TRIO, WHRN, GGT7, PMAIP1, CXCL9, FAM229B, TXLNGY, PHLPP2, GPS2, RGS22, HYMAI,
PRF1, SUPT3H, CSN1S2AP, PARP8, ATP10D, STXBP1, IDI2, RAB6B, TTC7B, CMTM1, SLC39A8, CD6, PPIE, SDK2, ARHGAP9, HOXD13, TSGA13, KIAA1586, ADAD2, EFNA5, WDFY3, VPS45, LRIF1, PDYN, LOC100129098,
CCT3, C3orf18, KRTAP19-3, IRF4, LOC731424, MARCHF7, MAPRE1, NR5A2, DICER1, MYH10, LOC100506469, SSC5D, TECTB, TRAV40, BPIFA1, RAET1E, NKX2-3, ACP6, GALNT17, CPNE7, IPO7, PRKCQ, GJA5, ZNF75A, OSBPL1A,
DAAM2, SLC9A9, KANSL3, RGS19, SUPT4H1, RNF122, RASD1, OR14J1, SLCO1B1, VWA5A, RERGL, FAM238C, ABCC4
